Gene set: KM12
Species: Homo sapiens
Database: Harmonizome dataset CCLE Cell Line Gene CNV Profiles
Description: Human colon carcinoma cell line. (BRENDA Tissue and Enzyme Source Ontology, BTO_0003172)
Set type: cell line
Association: gene-cell line associations by copy number variation of gene across cell lines
Measurement: copy number variation by microarray

High copy number (438):
MST1P2, RGS5, JAK1, SPATA31C1, ROCK1, SLC19A1, SORD, KIF1B, COL18A1, ESCO1, AGAP6, PIWIL1, OR4P4, MIR320C1, SNRPD1, GREB1L, FZD10, FZD10-AS1, LOC100190940, LOC729950, DIAPH2, SS18, ABHD3, MYOM2, LINC01257,
RAN, RAB3C, STX2, TSHR, RIMBP2, MIR1-2, MIR133A1, SFTPA1, DRAM1, HRH4, H2BW2, CCDC59, ADGRD1, C12orf42, STAB2, WASHC3, NUP37, IGF1, PMCH, PARPBP, IMPACT, SLC41A2, PHETA1, MIR617, H2BW1,
SPIC, UTP20, ARL1, MYBPC1, SYCP3, CHPT1, METTL25, LINC00485, ASCL1, KIAA0825, MIB1, MIR4497, TRPV4, GLTP, TCHP, GIT2, C12orf76, ANKRD13A, ZNF521, TCP11L2, CKAP4, NUAK1, ALDH1L2, POLR3B, NDUFA12,
CLLU1, CLLU1-AS1, MIR135A2, BTG1, MIR320C2, MIR4303, MIR1251, GNPTAB, SLC5A8, CABYR, SH2B3, BRAP, SLC17A8, ANO4, GAS2L3, NR1H4, CCDC63, PPP1CC, HVCN1, LIN7A, MIR618, MYF5, MYF6, SFSWAP, ACACB,
PAH, MIR1252, FOXN4, FAM222A, FAM222A-AS1, IFT81, ACTR6, GOLGA2P5, MIR1827, MIR3922, HIP1, TMEM263, KRT19P2, MIR492, MTERF2, WASHC4, PLEKHG7, ASCL4, PRDM4, PWP1, LINC01619, PAWR, RET, OSBPL1A, PTPRQ,
LRCOL1, P2RX2, DEPDC4, MYL2, VHRT, SCYL2, CUX2, ATXN2, MIR4741, ANAPC7, TCTN1, NT5DC3, MMP17, NEDD1, CMKLR1, FICD, SART3, ISCU, WSCD2, TDG, MIR3652, UQCC6, HSP90B1, MMAB, MVK,
PUS1, NOC4L, DDX51, PGAM5, PXMP2, CRY1, LOC100505978, CORO1C, USP30-AS1, SVOP, DAO, USP30, ALKBH2, UNG, LOC728739, SSH1, NR2C1, FGD6, SLC9A7P1, LOC643770, POLE, ALDH2, CABLES1, RBBP8, ARPC3,
OTOGL, RAD9B, PPTC7, ATP2A2, FAM216A, GPN3, VPS29, DCN, MIR4699, TTC41P, ACSS3, MRPL42, UBE2N, MAPKAPK5-AS1, ADAM1A, ERP29, TMEM116, MORN3, ORAI1, TMEM119, SELPLG, RPL6, KCTD10, UBE3B, LOC100130238,
SNORA49, ULK1, EP400P1, EP400, GALNT9, ANKLE2, LINC01089, SETD1B, ARB2A, HPD, RHOF, PPP1R12A, RIC8B, C12orf75, VEZT, MIR331, MIR3685, HCFC2, NFYB, RFX4, LOC100287944, CTAGE1, MIR5700, CEP83-DT, RMST,
NOPCHAP1, EEA1, GATA6, SLC25A3, SNORA53, LUM, KERA, SOCS2-AS1, SOCS2, OAS3, OAS2, TMEM120B, OAS1, RPH3A, SNRPF, GLT8D2, GOLGA3, CHFR, PSMD9, BCL7A, CFAP251, APPL2, SYT1, NAA25, USP44,
TMPO, TMPO-AS1, TMCC3, ABTB3, TBX5-AS1, TBX5, RNF34, ACAD10, RIOK3, SLC35D4, CCER1, LINC00615, ELK3, CDK17, PLBD2, TRAFD1, MAPKAPK5, LHX5, SDSL, SDS, LINC00939, FBRSL1, EID3, PLXNC1, CEP83,
MYO1H, CRADD, HECTD4, AMDHD1, NTS, LOC100128554, RBM19, TBX3, TMEM233, CAMKK2, ANAPC5, EPYC, KDM2B, PCDHA7, PCDHA1, PCDHA6, PCDHA2, PCDHA3, PCDHA4, PCDHA5, CFAP73, SLC8B1, DRC10, RITA1, DDX54,
TPCN1, DTX1, NTN4, PCDHA8, PCDHA9, MLXIP, METAP2, TTC39C, ZNF605, HAL, LTA4H, ZNF10, CCDC92, ATP2B1-AS1, DIABLO, B3GNT4, IL31, LRRC43, VPS33A, GARIN6, NOS1, ALX1, NPC1, P2RX4, ANKRD29,
PRKAB1, HSPB8, LINC00934, RMC1, IKBIP, APAF1, RASAL1, HCAR3, DENR, HCAR1, VSIG10, LAMA3, HCAR2, P2RX7, RLIG1, PEBP1, ZC3H11D, RASSF9, AACS, CEP290, TMTC3, ATP6V0A2, DNAH10, GALNT4, POC1B-GALNT4,
ZNF26, ATP2B1, ZNF268, KITLG, KSR2, TSPAN19, LRRIQ1, SUDS3, PTPN11, MIR1178, DDX55, RFC5, WSB2, RSRC2, CDK2AP1, SBNO1, KNTC1, HIP1R, VPS37B, CCDC62, MIR4472-2, HNF1A-AS1, HNF1A, OASL, C12orf43,
TOP1, ABCB9, OGFOD2, MIR4304, ARL6IP4, BICDL1, ZNF140, FBXO21, TESC, MIR620, MAP1LC3B2, LOC643339, CIT, SLC6A15, SNRNP35, LINC00173, SRRM4, MIR3908, RILPL1, TMED2, LOC100507091, MTRFR, MPHOSPH9, TMEM132B, LOC728084,
SPRING1, CLIP1-AS1, RNFT2, NUDT4, RILPL2, MIR4498, RAB35, KMT5A, HRK, BRCA1, POP5, MKRN9P, DHX37, ZNF664, RFLNA, MED13L, PITPNM2, ZCCHC8, CLIP1, SPPL3, MIR3612, TMTC2, RPLP0, GCN1, SLC15A4,
GLT1D1, MIR5188, UBC, ZNF84, BRI3BP, TXNRD1, CHN1, EIF2B1, PXN-AS1, PXN, RNF10, CHST11, TAOK3

Low copy number (815):
ZKSCAN3 MIR1233-2 NCKAP1 MIR1233-1 ZNF461 LOC441204 SUGCT FASTKD3 MTRR LINC01018 UBE2QL1 MED10 PITPNA ARL17A NSFP1 CFAP90 TAS2R1 SNORD123 SNHG18 DONSON SON MARCHF6 CCT5 CMBL ANKRD33B
CRYZL1 BASP1-AS1 KIFC1 ZBTB9 SCUBE3 MIR924HG ZNF14 B3GALT4 RPS18 COL11A2 RXRB HLA-DPA1 HSD17B8 RING1 SLC39A7 MIR219A1 VPS52 HCG25 SRD5A1 TENT4A LINC02145 PXDNL HLA-DRA MIR4764 IRX1
MIR4278 MIR4636 MIR4458 GART ROPN1L LINC01020 BTNL8 LEMD2 MLN LINC01016 BASP1 MIR1275 TCP11 SPDEF SMIM29 HMGA1 PACSIN1 SNRPC RPS10 RPS10-NUDT3 NUDT3 LOC401177 ZBTB22 DAXX TAPBP
MIR5004 CUTA PHF1 BAK1 GGNBP1 UQCC2 LINC00336 LOC442132 ZNF622 CLPTM1L MIR4457 SLC6A3 SLC6A18 SLC6A19 ATPSCKMT HLA-DOA MDC1 MIR4635 NRM PPP1R18 C6orf136 DHX16 ATAT1 TUBB FLOT1
IER3 SLC12A7 BTNL3 NSUN2 MIR4640 VARS2 DDR1 SFTA2 GTF2H4 IFNAR1 IL10RB-DT DNAJC28 IFNAR2 LINC01548 IL10RB IFNGR2 TSBP1 BTNL2 LINC01019 IRX2-DT MRPL36 MIR4277 PURPL BLTP3A TAF11
DAP ATP5PO SLC5A3 MRPS6 LINC00310 SMIM11 KCNE2 RGL2 PFDN6 WDR46 ILRUN ITPR3 SYNGAP1 MUC21 IRX2 NKD2 LOC100506688 SDHAP3 MCCD1 BCAS1 BRD2 NDUFS6 HLA-DMB LGMN MICB
HLA-DQA2 PRDM9 OLIG1 MIR877 HLA-E PPP1R10 ABCF1 GNL1 PRR3 MRPS18B TMEM50B CYP21A1P TNXA CYP21A2 ATF6B FKBPL CDH9 HCG23 LOC340107 IRX4 PMCHL1 LSP1P3 LINC00649 OR11A1 OR12D2
OR14J1 OR12D3 OR5V1 OR10C1 ICE1 TRIM27 LOC401242 OR2W1 ZNF311 LOC100129636 OR2B3 OR2J3 HCG27 MUC22 TCF19 POU5F1 HLA-C C6orf15 CDSN MUCL3 ABCC13 OTULINL LOC100130744 MIR4637 ANKH
HLA-DMA LOC728613 HLA-DPB1 OLIG2 MIR4458HG LTA TNF LST1 NCR3 LTB MIR1236 C4B_2 WHR1 C4A DXO C4B ATP6V1G2 NFKBIL1 SNORD84 AIF1 SCAND3 GPX5 ZSCAN12 ZSCAN23 ANKS1A
CLIC6 PSMB8-AS1 TAP2 PSMB8 TERT GRM4 SNRPN OR2H1 LPCAT1 SNORD117 DDX39B ATP6V1G2-DDX39B PSORS1C3 KAAG1 MRS2 ALDH5A1 NRSN1 HDGFL1 CFAP298 EPCIP SYNJ1 PAXBP1-AS1 TRIM40 TRIM15 TRIM10
TRIM26 HLA-L RPP21 PSORS1C2 PSORS1C1 OTULIN ABT1 ZNF322 TRIM31 PPP1R11 POLR1H TNXB MSH5-SAPCD1 MSH5 CLIC1 DDAH2 LY6G6F LY6G6C LY6G6E ABHD16A MPIG6B LY6G6D VWA7 VARS1 SAPCD1
EHMT2 C2 SLC44A4 ZBTB12 NELFE CFB SNHG32 SNORD52 NEU1 SNORD48 HSPA1B SKIC2 CSNK2B LY6G5B C6orf47 LY6G5C GPANK1 MIR4646 APOM CBR1 SETD4 CHAF1B MORC3 CBR3 LINC00114
GPX6 HLA-F GABBR1 UBD HLA-G HCG4 LOC554223 GUSBP1 SLC9A3 EXOC3 EXOC3-AS1 MIR4456 SLC9A3-OT1 LINC00160 HLA-B HLA-J MAS1L ZKSCAN4 ZSCAN26 NKAPL TOB2P1 ZSCAN9 ZSCAN31 H3C8 H2BC10
H4C7 H4C6 H3C7 H2BC9 TDP2 ACOT13 C6orf62 H2AC2P H2AC4 SLC17A4 SLC17A1 PRRT1 LOC100507547 PPT2-EGFL8 PPT2 AGER AGPAT1 RNF5 GPSM3 PBX2 EGFL8 SNORA80A URB1-DT EVA1C PAXBP1
EPCIP-AS1 LINC00159 TCP10L MIS18A DSCR4 DSCR8 DSCR10 HMGN4 HCG11 BTN1A1 LOC285819 BTN2A2 BTN3A2 BTN2A3P BTN3A3 ZNF391 ZNF204P ZNF184 DNAH5 RNF39 HLA-DPB2 LSM2 HSPA1L HSPA1A SIM2
MOG ZFP57 LRRC14B AHRR PDCD6 H3C2 H4C2 SLC17A2 SLC17A3 TRIM38 H3C1 H4C1 H1-1 SNORD32B OR2H2 ADAMTS16 VN1R10P POM121L2 PRSS16 H2AC11 H4C9 MIR3143 H2BC11 H2BC12 H2AC12
LOC100270746 ZNF165 ZSCAN12P1 OR2B6 H2BC17 H2AC17 OR2B2 H3C12 ZKSCAN8 PGBD1 ZSCAN16 PRL NBAT1 ID4 SOX4 LINC00189 H4C8 GMNN RIPOR2 KIAA0319 KRTAP19-8 H1-2 H2AC1 H2BC1 CMAHP
SCGN SNORA38 BAG6 IFITM4P TRIM39 TRIM39-RPP21 URB1 MRAP MAP3K9 BRD9 LINC01015 LINC01012 ETS2 BTN3A1 MIR802 SCAF4 SOD1 ITSN1 L3MBTL3 DSCR9 PIGP PLEKHG4B GRIK1-AS1 H2AC16 H1-5
H4C13 H3C11 H2AC13 H2BC13 H2BC14 H2AC14 H3C10 LOC100131289 H4C11 H4C12 H2BC15 H2AC15 HLA-DOB KRTAP21-2 KRTAP11-1 KRTAP21-3 KRTAP21-1 KRTAP7-1 NOL7 RANBP9 RNF182 SIRT5 TBC1D7 LOC100130357 ERVFRD-1
SMIM13 LTN1 H4C3 H1-6 H1-3 HFE NOTCH4 LOC285692 PRRC2A HLA-F-AS1 TTC3 VPS26C NHLRC1 TPMT HCG18 HCG17 MAP3K7CL CCT8 USP16 RWDD2B LINC00113 LINC01426 ASAH2 PSMB9 SLIT2
RCAN1 CD24 KRTAP8-1 CD83 ELOVL2 BACH1 TMEM14B MAK MCUR1 TMEM170B H3C6 RNF144B CYYR1 KCNJ15 LOC729506 MIR548A1 RBM24 LOC100133286 HUNK KDM1B KIF13A DEK ADAMTS1 RIPPLY3 SDHA
CCDC127 HCG9 KRTAP23-1 MIR4327 KRTAP20-3 KRTAP27-1 KRTAP20-2 KRTAP13-3 KRTAP15-1 KRTAP26-1 CLDN17 KRTAP13-1 KRTAP13-4 KRTAP13-2 KRTAP20-1 KRTAP22-2 KRTAP20-4 KRTAP6-1 KRTAP6-3 KRTAP6-2 KRTAP22-1 HCP5 GABPA ATP5PF HCG26
LINC00314 HEMK2 TMEM14C DACH2 GFOD1 LINC00161 H2AC6 H2BC4 GPLD1 H2AC8 H2BC8 KRTAP25-1 CLDN8 LINC00307 KRTAP24-1 FAM8A1 NUP153 MIR155 LINC00515 KCNJ6 MRPL39 CDH10 EIF4G3 MIR4639 MYLIP
POLR1HASP MIR4759 ADAMTS5 EDN1 OR2J2 TPPP TAP1 KCNE1 KRTAP19-7 KRTAP19-2 KRTAP19-4 KRTAP19-6 KRTAP19-5 KRTAP19-1 KRTAP19-3 TFAP2A TFAP2A-AS1 LINC00240 LINC00518 MIR5689 JAM2 MICA PAK1IP1 H4C4 H2BC6
SPIDR H3C4 H2BC7 H4C5 H2AC7 LINC00158 MIR155HG RUNX1-IT1 CD59 BTN2A1 DYRK1A GMPR H1-4 CEP72 MMS19 HCG22 GOLGA8A GCM2 ADCY2 CDH12 H2BC5 H2BC3 H3C3 HIVEP1 ADTRP
NRXN1 DTNBP1 ANKRD20A5P HLA-DQB2 CAP2 CDH18 NAPG VAPA DOP1B SEMA5A CIDEA CEP76 PTPN2 PSMG2 AFG3L2 TUBB6 LOC100294145 MYO10 CHMP1B MIR4767 MIR3156-2 TWSG1 RALBP1 NDUFV2 CXADRP3
PEX14 GOLGA8B CYP4F35P MOCS2 LOC257396 CCHCR1 TXNDC2 RAB12 MIR4526 SEH1L PRELID3A SPIRE1 MPPE1 POTEC C6orf52 PPP4R1 SYCP2L ELOVL2-AS1 MIR5190 LDLRAD4-AS1 LOC339622 PIP5K1P1 EEF1E1-BLOC1S5 BLOC1S5 EEF1E1
SCARNA27 E2F3 KCTD8 NRN1 LOC100192426 APP CEP192 HLCS GNAL ANKRD12 TRIO GCNT2 ZNF519 MC2R MC5R MTCL1 FAM50B FAM217A SLC35B3 HULC TXNDC5 MIR3691 PPP1R3G CTNNA3 MBOAT1
ADCYAP1 TYMS TYMSOS CLUL1 GRIK1-AS2 CETN1 LINC00470 APCDD1 LOC150935 SNRNP48 NEDD9 NR3C2 HTATSF1P2 NQO2 LOC100507194 TUBB2A LINC01011 TUBB2B BMP6 PRP4K ECI2 SSR1 CAGE1 RREB1 RIOK1
RIPK1 BPHL PPFIA2 USP14 THOC1 MIMS1 NDC80 RPP40 NXPE4 LRRC30 METTL4 YES1 LY86 ARHGAP22 SERPINB6 SERPINB9P1 SERPINB9 MIR4645 TEX56P PHACTR1 IP6K3 ANKRD30B CBX3P2 RNMT COPS9
CDYL DSP RETREG1 LINC00668 ARHGAP28 SMCHD1 PRR21 OR6B2 OR6B3 CTNNA2 MYL12B LINC00526 ROCK1P1 OTOS D21S2088E TIAM1 LOC727896 LPIN2 MIR3976 TRIP13 MIR4786 LOC100506207 TMEM200C DLGAP1-AS1 MIR4317
AKAIN1 LINC00667 PIEZO2 DLGAP1-AS3 MYL12A RAB31 PXDC1 SERPINB1 HLA-A ZBTB14 MYOM1 TGIF1 PSG1 PSG10P DLGAP1-AS5 NDUFA10 LYRM4 LY86-AS1 EMILIN2 WRNIP1 LINC01600 GRIK1 ERG PSG7 PSG6
LOC100289650 EPB41L3 RABGAP1L FOXC1 POTED F13A1 RUNX1 LINC00317 CFAP61 LAMA1 LOC729737 ENOSF1 C18orf61 PSG11 MARCHF11
